nonsyndromic hearing impairment
Mus musculus, Mouse Genome Informatics, Mammalian Phenotype annotations of single-gene genotypes

a form of hearing impairment that is not associated with visible abnormalities of the external ear or other signs and symptoms; the vast majority of hereditary hearing loss is nonsyndromic and can be associated with abnormalities of the middle ear and/or inner ear

Identifier: MP:0006328
Parent terms: is a impaired hearing
Child terms with annotated genes: nonsyndromic hearing loss (8)

Genes whose perturbation gives this phenotype (1):
- Otog (otogelin): Otog<vbd>/Otog<vbd> PMID:26636018

Further genes annotated to more specific terms (8):
- Cdkn2d (cyclin dependent kinase inhibitor 2D)
- Ceacam16 (CEA cell adhesion molecule 16)
- Clrn2 (clarin 2)
- Col11a2 (collagen, type XI, alpha 2)
- Slc26a4 (solute carrier family 26, member 4)
- Smpx (small muscle protein, X-linked)
- Tprn (taperin)
- Usp53 (ubiquitin specific peptidase 53)
